Organism: Caenorhabditis elegans
Source: Gene Ontology annotations
Aspect: molecular function
Evidence codes: IBA biological aspect of ancestor; IEA electronic annotation; ISS sequence or structural similarity

Genes annotated directly (4):
- kcnl-1 (Calmodulin-binding domain-containing protein): enables, IEA; IBA
- kcnl-2 (Calmodulin-binding domain-containing protein): enables, IEA; IBA; ISS PMID:24040423
- kcnl-3: enables, IEA; IBA
- kcnl-4 (Calmodulin-binding domain-containing protein): enables, IEA; IBA

GO term: small conductance calcium-activated potassium channel activity
Enables the transmembrane transfer of potassium by a channel with a unit conductance of 2 to 20 picoSiemens that opens in response to stimulus by internal calcium ions. Small conductance calcium-activated potassium channels are more sensitive to calcium than are large conductance calcium-activated potassium channels. Transport by a channel involves catalysis of facilitated diffusion of a solute (by an energy-independent process) involving passage through a transmembrane aqueous pore or channel, without evidence for a carrier-mediated mechanism.
Identifier: GO:0016286
Synonyms: SK calcium-activated potassium channel activity; SK KCa channels; small conductance KCa channels
Parent terms: is a calcium-activated potassium channel activity
